# MP_ABNORMAL_RESPONSE_TO_LEPTIN

Organism: Mus musculus
Source: MSigDB 2026.2.Mm, Mammalian Phenotype Ontology

any anomaly in the ability of leptin to modulate energy intake and energy expenditure

Members (12):
- Brs3 (bombesin-like receptor 3)
- Clstn3 (calsyntenin 3)
- Cnr1 (cannabinoid receptor 1)
- Crebbp (CREB binding protein)
- Gal (galanin and GMAP prepropeptide)
- Hrh3 (histamine receptor H3)
- Il1r1 (interleukin 1 receptor, type I)
- Lepr (leptin receptor)
- Npy2r (neuropeptide Y receptor Y2)
- Pik3c2a (phosphatidylinositol-4-phosphate 3-kinase catalytic subunit type 2 alpha)
- Pomc (pro-opiomelanocortin-alpha)
- Socs3 (suppressor of cytokine signaling 3)

Exact source: MP:0014439
